Organism: Homo sapiens
Source: Harmonizome dataset NURSA Protein-Protein Interactions
Set type: interacting protein
Association: protein-protein associations by co-occurrence of proteins in complexes recovered using IP-MS
Measurement: protein complex by immuno-precipitation followed by mass spectrometry

Genes (1):
- RB1 (RB transcriptional corepressor 1)

Gene list: E2F1
E2F transcription factor 1. The protein encoded by this gene is a member of the E2F family of transcription factors. The E2F family plays a crucial role in the control of cell cycle and action of tumor suppressor proteins and is also a target of the transforming proteins of small DNA tumor viruses. The E2F proteins contain several evolutionally conserved domains found in most members of the family. These domains include a DNA binding domain, a dimerization domain which determines interaction with the differentiation regulated transcription factor proteins (DP), a transactivation domain enriched in acidic amino acids, and a tumor suppressor protein association domain which is embedded within the transactivation domain. This protein and another 2 members, E2F2 and E2F3, have an additional cyclin binding domain. This protein binds preferentially to retinoblastoma protein pRB in a cell-cycle dependent manner. It can mediate both cell proliferation and p53-dependent/independent apoptosis. [provided by RefSeq, Jul 2008] (NCBI Entrez Gene Database, 1869)
Link: http://www.ncbi.nlm.nih.gov/gene/1869
